GO term: pheromone response MAPK cascade
Species: Candida parapsilosis CDC317
Database: Gene Ontology annotations
Description: A MAPK cascade containing at least the Fus3 MAP kinase. It starts with the activation of Ste20, a MAP4K, which activates Ste11, a MAP3K, which in turn activate Ste7, a MAP2K, which activates Fus3. The kinases in each tier phosphorylate and activate the kinases in the downstream tier. This MAPK cascade is triggered by a pheromone activating its G protein-coupled receptor, and results in cellular responses that lead to conjugation with cellular fusion.
Identifier: GO:0071507
Synonyms: conjugation with cellular fusion, MAPKKK cascade; MAPK cascade involved in conjugation with cellular fusion; MAPKKK cascade involved in conjugation with cellular fusion
Parent terms: is a MAPK cascade; part of conjugation with cellular fusion
Aspect: biological process
Evidence codes: IEA electronic annotation

Genes annotated directly (3):
- RAS1 (Ras family GTPase): acts upstream of or within, IEA
- SST2 (GTPase-activating protein): acts upstream of or within, IEA
- STE3 (Ste3p): acts upstream of or within, IEA
